# ICD10:H527

Organism: Homo sapiens
Source: DISEASES (Jensen lab), knowledge channel; confidence from 1 to 5

Genes annotated directly: confidence 5, MedlinePlus (11):
- ARR3 (arrestin 3)
- CHN1 (chimerin 1)
- LRPAP1 (LDL receptor related protein associated protein 1)
- MAFB (MAF bZIP transcription factor B)
- MFRP (membrane frizzled-related protein)
- P4HA2 (prolyl 4-hydroxylase subunit alpha 2)
- PRIMPOL (primase and DNA directed polymerase)
- PRSS56 (serine protease 56)
- SCO2 (synthesis of cytochrome C oxidase 2)
- SLC39A5 (solute carrier family 39 member 5)
- ZNF644 (zinc finger protein 644)
